# autosomal dominant nonsyndromic deafness 13

Organism: Mus musculus
Source: Alliance of Genome Resources disease annotations
Evidence codes: IEA electronic annotation; TAS traceable author statement

An autosomal dominant nonsyndromic deafness that is characterized by postlingual onset in the second decade of life with mid-frequency hearing loss and has material basis in mutation in the COL11A2 gene on chromosome 6p21.

Associated genes (1):
- Col11a2 (collagen, type XI, alpha 2): implicated via orthology, IEA based on COL11A2 (Hsa) | implicated, TAS (Col11a2<tm1Mne>) PMID:11668593

Identifier: DOID:0110545
Synonyms: autosomal dominant deafness 13; AUTOSOMAL DOMINANT NONSYNDROMIC HEARING LOSS 13; DFNA13
Parent terms: is a autosomal dominant nonsyndromic deafness
